Organism: Homo sapiens
Source: miEAA, GO Annotations indirect mature

microRNAs (383):
hsa-let-7a-5p, hsa-let-7b-5p, hsa-let-7c-5p, hsa-let-7d-5p, hsa-let-7e-5p, hsa-miR-1-3p, hsa-miR-103a-2-5p, hsa-miR-103a-3p, hsa-miR-106a-5p, hsa-miR-106b-5p, hsa-miR-10b-3p, hsa-miR-124-3p, hsa-miR-1250-3p, hsa-miR-1252-3p, hsa-miR-1253, hsa-miR-1273c, hsa-miR-1279, hsa-miR-128-3p, hsa-miR-1285-3p, hsa-miR-1287-3p, hsa-miR-1299, hsa-miR-130a-3p, hsa-miR-130b-3p, hsa-miR-130b-5p, hsa-miR-1321,
hsa-miR-138-1-3p, hsa-miR-138-5p, hsa-miR-141-5p, hsa-miR-143-3p, hsa-miR-1468-3p, hsa-miR-146a-3p, hsa-miR-146a-5p, hsa-miR-148a-3p, hsa-miR-148a-5p, hsa-miR-148b-3p, hsa-miR-151a-3p, hsa-miR-152-3p, hsa-miR-152-5p, hsa-miR-153-5p, hsa-miR-155-5p, hsa-miR-15a-5p, hsa-miR-15b-5p, hsa-miR-16-5p, hsa-miR-17-5p, hsa-miR-183-5p, hsa-miR-185-3p, hsa-miR-185-5p, hsa-miR-18a-3p, hsa-miR-18a-5p, hsa-miR-18b-5p,
hsa-miR-190a-3p, hsa-miR-191-5p, hsa-miR-1913, hsa-miR-192-3p, hsa-miR-192-5p, hsa-miR-193b-3p, hsa-miR-194-5p, hsa-miR-195-5p, hsa-miR-196a-5p, hsa-miR-19a-3p, hsa-miR-19b-3p, hsa-miR-200b-3p, hsa-miR-204-5p, hsa-miR-20a-3p, hsa-miR-20a-5p, hsa-miR-20b-5p, hsa-miR-21-5p, hsa-miR-210-3p, hsa-miR-211-5p, hsa-miR-2116-5p, hsa-miR-214-3p, hsa-miR-215-5p, hsa-miR-217-5p, hsa-miR-218-5p, hsa-miR-22-5p,
hsa-miR-221-5p, hsa-miR-2467-3p, hsa-miR-26b-5p, hsa-miR-27a-3p, hsa-miR-27b-3p, hsa-miR-29a-5p, hsa-miR-29c-3p, hsa-miR-301a-3p, hsa-miR-301a-5p, hsa-miR-301b-3p, hsa-miR-301b-5p, hsa-miR-3065-5p, hsa-miR-30a-5p, hsa-miR-31-5p, hsa-miR-3116, hsa-miR-3120-3p, hsa-miR-3125, hsa-miR-3148, hsa-miR-3156-5p, hsa-miR-3173-3p, hsa-miR-3184-5p, hsa-miR-3187-5p, hsa-miR-3190-3p, hsa-miR-3191-5p, hsa-miR-3194-3p,
hsa-miR-3202, hsa-miR-324-3p, hsa-miR-324-5p, hsa-miR-326, hsa-miR-329-3p, hsa-miR-335-3p, hsa-miR-335-5p, hsa-miR-337-3p, hsa-miR-338-5p, hsa-miR-33b-3p, hsa-miR-34a-3p, hsa-miR-34a-5p, hsa-miR-34b-5p, hsa-miR-34c-5p, hsa-miR-3529-3p, hsa-miR-3606-3p, hsa-miR-3609, hsa-miR-3613-3p, hsa-miR-362-3p, hsa-miR-363-5p, hsa-miR-3662, hsa-miR-3666, hsa-miR-3685, hsa-miR-3688-3p, hsa-miR-3691-5p,
hsa-miR-3714, hsa-miR-371a-3p, hsa-miR-371a-5p, hsa-miR-371b-3p, hsa-miR-371b-5p, hsa-miR-372-5p, hsa-miR-373-5p, hsa-miR-374a-3p, hsa-miR-374a-5p, hsa-miR-376b-5p, hsa-miR-376c-5p, hsa-miR-377-3p, hsa-miR-377-5p, hsa-miR-380-5p, hsa-miR-382-3p, hsa-miR-384, hsa-miR-3916, hsa-miR-3920, hsa-miR-3921, hsa-miR-3941, hsa-miR-3943, hsa-miR-3977, hsa-miR-3978, hsa-miR-421, hsa-miR-423-5p,
hsa-miR-424-5p, hsa-miR-4252, hsa-miR-4254, hsa-miR-4255, hsa-miR-4295, hsa-miR-4306, hsa-miR-432-5p, hsa-miR-4328, hsa-miR-4428, hsa-miR-4434, hsa-miR-4476, hsa-miR-4477a, hsa-miR-4492, hsa-miR-4493, hsa-miR-4496, hsa-miR-4498, hsa-miR-449a, hsa-miR-449b-3p, hsa-miR-449b-5p, hsa-miR-4503, hsa-miR-4505, hsa-miR-4510, hsa-miR-4516, hsa-miR-4531, hsa-miR-4533,
hsa-miR-454-3p, hsa-miR-4635, hsa-miR-4644, hsa-miR-4653-5p, hsa-miR-4666b, hsa-miR-4668-5p, hsa-miR-4677-5p, hsa-miR-4688, hsa-miR-4691-3p, hsa-miR-4694-3p, hsa-miR-4698, hsa-miR-4707-3p, hsa-miR-4708-5p, hsa-miR-4717-5p, hsa-miR-4722-5p, hsa-miR-4729, hsa-miR-4733-3p, hsa-miR-4735-3p, hsa-miR-4735-5p, hsa-miR-4736, hsa-miR-4739, hsa-miR-4752, hsa-miR-4753-3p, hsa-miR-4753-5p, hsa-miR-4755-5p,
hsa-miR-4756-5p, hsa-miR-4768-3p, hsa-miR-4768-5p, hsa-miR-4770, hsa-miR-4775, hsa-miR-4782-5p, hsa-miR-4789-3p, hsa-miR-4789-5p, hsa-miR-4790-3p, hsa-miR-4794, hsa-miR-4796-3p, hsa-miR-484, hsa-miR-485-5p, hsa-miR-486-3p, hsa-miR-488-3p, hsa-miR-496, hsa-miR-497-5p, hsa-miR-5001-3p, hsa-miR-5001-5p, hsa-miR-5006-3p, hsa-miR-5007-3p, hsa-miR-500b-3p, hsa-miR-5011-5p, hsa-miR-502-5p, hsa-miR-503-3p,
hsa-miR-508-5p, hsa-miR-510-3p, hsa-miR-513a-3p, hsa-miR-513a-5p, hsa-miR-513c-3p, hsa-miR-513c-5p, hsa-miR-514b-5p, hsa-miR-515-3p, hsa-miR-516b-5p, hsa-miR-5189-5p, hsa-miR-5192, hsa-miR-519a-3p, hsa-miR-519b-3p, hsa-miR-519c-3p, hsa-miR-519d-3p, hsa-miR-519e-3p, hsa-miR-526b-3p, hsa-miR-545-3p, hsa-miR-548ac, hsa-miR-548ag, hsa-miR-548ah-5p, hsa-miR-548ai, hsa-miR-548aj-5p, hsa-miR-548an, hsa-miR-548as-3p,
hsa-miR-548au-3p, hsa-miR-548aw, hsa-miR-548az-5p, hsa-miR-548ba, hsa-miR-548bb-3p, hsa-miR-548c-3p, hsa-miR-548d-3p, hsa-miR-548f-5p, hsa-miR-548g-5p, hsa-miR-548h-3p, hsa-miR-548n, hsa-miR-548p, hsa-miR-548t-5p, hsa-miR-548x-5p, hsa-miR-548z, hsa-miR-5571-3p, hsa-miR-5579-5p, hsa-miR-5583-3p, hsa-miR-5584-3p, hsa-miR-5589-3p, hsa-miR-561-3p, hsa-miR-563, hsa-miR-5681a, hsa-miR-5691, hsa-miR-5692a,
hsa-miR-5696, hsa-miR-570-3p, hsa-miR-570-5p, hsa-miR-5702, hsa-miR-5703, hsa-miR-5706, hsa-miR-574-5p, hsa-miR-5787, hsa-miR-579-3p, hsa-miR-580-3p, hsa-miR-584-5p, hsa-miR-590-3p, hsa-miR-593-3p, hsa-miR-601, hsa-miR-603, hsa-miR-605-3p, hsa-miR-6085, hsa-miR-6088, hsa-miR-612, hsa-miR-6124, hsa-miR-6127, hsa-miR-6128, hsa-miR-6129, hsa-miR-6130, hsa-miR-6133,
hsa-miR-616-5p, hsa-miR-623, hsa-miR-627-3p, hsa-miR-628-5p, hsa-miR-6509-5p, hsa-miR-651-3p, hsa-miR-663a, hsa-miR-664a-5p, hsa-miR-664b-3p, hsa-miR-665, hsa-miR-6720-3p, hsa-miR-6721-5p, hsa-miR-6730-5p, hsa-miR-6732-5p, hsa-miR-6743-5p, hsa-miR-6749-3p, hsa-miR-6750-3p, hsa-miR-6760-5p, hsa-miR-6765-3p, hsa-miR-6768-3p, hsa-miR-6770-5p, hsa-miR-6780a-3p, hsa-miR-6791-3p, hsa-miR-6792-5p, hsa-miR-6798-5p,
hsa-miR-6805-3p, hsa-miR-6807-3p, hsa-miR-6808-5p, hsa-miR-6809-3p, hsa-miR-6813-5p, hsa-miR-6817-3p, hsa-miR-6818-5p, hsa-miR-6819-3p, hsa-miR-6829-3p, hsa-miR-6832-3p, hsa-miR-6833-3p, hsa-miR-6833-5p, hsa-miR-6838-5p, hsa-miR-6847-5p, hsa-miR-6859-5p, hsa-miR-6860, hsa-miR-6867-5p, hsa-miR-6868-5p, hsa-miR-6869-5p, hsa-miR-6873-3p, hsa-miR-6873-5p, hsa-miR-6875-3p, hsa-miR-6876-5p, hsa-miR-6877-3p, hsa-miR-6878-5p,
hsa-miR-6881-3p, hsa-miR-6884-5p, hsa-miR-6891-5p, hsa-miR-6893-5p, hsa-miR-7-5p, hsa-miR-708-5p, hsa-miR-7106-5p, hsa-miR-7110-3p, hsa-miR-7112-5p, hsa-miR-7113-3p, hsa-miR-7114-5p, hsa-miR-7159-5p, hsa-miR-7515, hsa-miR-762, hsa-miR-766-5p, hsa-miR-7974, hsa-miR-7975, hsa-miR-8055, hsa-miR-8056, hsa-miR-8073, hsa-miR-8076, hsa-miR-8081, hsa-miR-8089, hsa-miR-8485, hsa-miR-873-5p,
hsa-miR-875-3p, hsa-miR-877-3p, hsa-miR-885-3p, hsa-miR-922, hsa-miR-93-5p, hsa-miR-937-5p, hsa-miR-940, hsa-miR-98-5p

microRNA set: negative regulation of T cell proliferation (GO:0042130)
